# EN2 (engrailed homeobox 2)

Organism: Homo sapiens
Source: ChEA3 tissue library, innate immunity
Content: genes co-expressed with the factor in samples of this tissue

Co-expressed genes (300):
TUSC3 IRS1 PARD3 NCAM2 CPE AXIN2 SGCE JAM3 YES1 SMARCA1 FMN2 YWHAE GPRASP2 CLIP3 TCEAL7 IGDCC4 CACNG4 FAM171A1 ARHGAP39 NLGN4X PAX3 PLS3 ZNF423 NGRN SNAP91
B4GALNT4 DZIP1 NAP1L3 GRIK5 GPRC5B CHN1 IL17D LSM14A MAGED4B TSPYL4 CACHD1 PCDH7 RSF1 CORO2B SV2A TJP1 ELAVL3 PDZRN3 TMEM200C CDH2 MID1 CDC42BPA MLLT11 FAM171B DNALI1
FAM184A PHF21B CRMP1 SYT11 ZNF536 SALL2 POU3F3 SH3BGRL2 CADM2 MAP9 DAB1 ZNF711 DBN1 PAFAH1B1 TCAF1 PROM1 RNF182 CNTNAP2 CDK5R1 FEZ1 MAGEF1 ZIC4 BCHE VANGL2 SGCB
WLS GYG2 MAGED4 ARHGEF25 MYH10 DPYSL4 NLGN3 CCDC181 SEMA6A GBX2 DPYSL5 ADGRB2 RAB6B PREPL NPAS3 PNMA8A RABGAP1 PAM RCN2 DLG3 HMGN1 APLP1 NDFIP1 BEX3 GLI3
MRFAP1L1 PCDH8 RALYL NUDT11 FSTL5 PTPRD DAB2IP DCLK2 MEX3A NRCAM CERS1 SLAIN1 ZNF532 NDRG4 PCDH17 TRPC1 LRRN1 STMN3 NAP1L2 SNAP25 PJA1 ARMCX3 DLG5 TMEFF2 NOVA2
SLC25A4 MARK1 LRRC4B DYNC1LI2 ABI2 MAPK8IP1 MAGI1 PCDH10 DPP10 YAP1 JPH4 HNRNPDL TSPAN6 IL17RD MN1 ADGRL2 DDAH1 HTATSF1 EPB41L4B GPRASP1 HNRNPA3P6 CTXN1 CAP2 SLC35F1 ZIC1
NCKAP1 PCDHB2 CADM4 PPFIA3 MDK MMP16 PCDHGB6 RFX4 FRRS1L TOX3 NYAP1 VAT1L NOVA1 PEG3 NOL4 NAP1L1 GNAO1 KIFAP3 SCG2 ANK2 CACNA1C IRX2 RBFOX2 EFNB2 WASF1
LRCH2 MAPK10 NDN KIAA0408 SPTBN1 PCDHB10 CASTOR3P CACNG7 RP11-114H7.1 MOXD1 BCL9 SORBS1 PCDHB14 CASD1 ZNF853 GPM6A SEMA6D CD24 PCDHA6 BOC ATP1A3 KIF3C ATCAY ID4 CXADR
DENND2A LAPTM4B DTX3 GPR161 KIF5A UCHL1 SLC8A3 GRIA1 SORBS2 OLFM1 CCDC184 LRP6 MORN4 GRIA4 DENND2B JAM2 KDM5B MEGF10 ZNRF3 SDK1 TP53BP1 EFNB3 SCHIP1 ZIC2 INA
TCEAL4 KIF5C NFIX CFDP1 ST8SIA1 TRIM9 CRISPLD1 FBXO11 SOX1 DTNA ZMYND11 BEX1 HSPA12A CBY1 SPARC SULT4A1 PGAP4 ZFYVE9 TUBB3 SOBP NES NMNAT2 CNN3 SMC3 MAP6
DNER KIAA1549L SOX9 GPM6B UBFD1 ATAD1 AGAP1 CASK SCRN1 DCLK1 SRGAP3 NCAN PSD2 ADCY5 MRFAP1 SERTAD4 CPLX2 SHC3 NLGN2 CDH4 RP3-403A15.5 FAT1 RUFY3 MCF2L DACH1
ADCYAP1 NKAIN1 ENAH CCDC102B TUBB2B FGF11 RGMB NALF1 NRXN2 ST8SIA2 OGA CLSTN1 WNK3 PFN2 KIAA1549 BEX2 FABP7 NUDT10 KCNQ2 USP22 LYPD1 CRIP2 POU3F2 FAT3 PIP4K2B
